microRNA set: mir-1839
Organism: Rattus norvegicus
Source: miEAA, miRBase Family precursor

microRNAs (1):
rno-mir-1839
